Vacuolar Transport (GO:0007034)
Homo sapiens, Enrichr library GO Biological Process 2026

Set type: genes annotated to a Gene Ontology biological process
Resource: http://www.geneontology.org/

Genes (35):
NEDD4, VPS37C, MON2, ARSB, ATP6V0D2, ATP6V0D1, ALS2, LYSET, STBD1, SPTBN5, TMEM106B, GRN, LRP1, HGSNAT, ATP13A2, CLEC16A, VPS37D, VPS41, USE1, VPS37B, CCZ1, VIPAS39, VPS54, NPC1, VPS37A,
PCSK9, PSAP, M6PR, VPS52, VPS51, AP3D1, VPS53, CCZ1B, PIK3R4, HSPA1A
